# presequence translocase-associated import motor

Organism: Homo sapiens
Source: Harmonizome dataset COMPARTMENTS Text-mining Protein Localization Evidence Scores
Set type: cellular component
Association: protein-cellular component associations from automated text-mining of biomedical literature
Measurement: association by text-mining

Protein complex located on the matrix side of the mitochondrial inner membrane and associated with the presequence translocase complex; hydrolyzes ATP to provide the force to drive import of proteins into the mitochondrial matrix. (Gene Ontology, GO_0001405)

Genes (11):
PAM16, TIMM23, DNAJC19, TIMM44, DNAJC15, TIMM17A, CDK19, CDK11A, HSPA9, DHFR, HSPA4
